normal cell septum edging catabolic process
Schizosaccharomyces pombe, PomBase single-locus phenotype annotations

A cellular process phenotype observed in the vegetative growth phase of the life cycle in which the dissolution of the cell septum edging material is normal (i.e. indistinguishable from wild type).

Identifier: FYPO:0004271
Synonyms: normal cell septum edging catabolic process during vegetative growth; normal cell septum edging catabolism; normal cell septum edging hydrolysis
Parent terms: is a normal cellular process during vegetative growth

Genes whose perturbation gives this phenotype (1):
- eng1 (cell septum surface endo-1,3-beta-glucanase Eng1): eng1delta (deletion, microscopy) PMID:15194814
